MIR98 (Homo sapiens): relations recorded in curated interaction databases

MIR98 interacts with ADARB1 (BioGRID) [PMID 28431233]; APOBEC3B (BioGRID) [PMID 28431233]; ATF1 (BioGRID) [PMID 28431233]; ATXN2L (BioGRID) [PMID 28431233]; C1QBP (BioGRID) [PMID 28431233]; CPSF1 (BioGRID) [PMID 28431233]; DARS1 (BioGRID) [PMID 28431233]; DDX1 (BioGRID) [PMID 28431233]; DDX21 (BioGRID) [PMID 28431233]; DDX3X (BioGRID) [PMID 28431233]; DDX3Y (BioGRID) [PMID 28431233]; DHX36 (BioGRID) [PMID 28431233]; EDC4 (BioGRID) [PMID 28431233]; EIF2AK2 (BioGRID) [PMID 28431233]; EPRS1 (BioGRID) [PMID 28431233]; ESRP1 (BioGRID) [PMID 28431233]; FAM98A (BioGRID) [PMID 28431233]; FUS (BioGRID) [PMID 28431233]; G3BP2 (BioGRID) [PMID 28431233]; GRSF1 (BioGRID) [PMID 28431233]; HNRNPA0 (BioGRID) [PMID 28431233]; HNRNPA1 (BioGRID) [PMID 28431233]; HNRNPA2B1 (BioGRID) [PMID 28431233]; HNRNPA3 (BioGRID) [PMID 28431233]; HNRNPF (BioGRID) [PMID 28431233].
MIR98 interacts with HNRNPH1 (BioGRID) [PMID 28431233]; HNRNPH2 (BioGRID) [PMID 28431233]; HNRNPH3 (BioGRID) [PMID 28431233]; HNRNPK (BioGRID) [PMID 28431233]; HNRNPL (BioGRID) [PMID 28431233]; HNRNPM (BioGRID) [PMID 28431233]; HNRNPR (BioGRID) [PMID 28431233]; IARS1 (BioGRID) [PMID 28431233]; IGF2BP1 (BioGRID) [PMID 28431233]; IGF2BP2 (BioGRID) [PMID 28431233]; IGF2BP3 (BioGRID) [PMID 28431233]; KNOP1 (BioGRID) [PMID 28431233]; LARP7 (BioGRID) [PMID 28431233]; LARS1 (BioGRID) [PMID 28431233]; LIN28A (BioGRID) [PMID 28431233]; LIN28B (BioGRID) [PMID 28431233]; LRPPRC (BioGRID) [PMID 28431233]; MARS1 (BioGRID) [PMID 28431233]; MATR3 (BioGRID) [PMID 28431233]; MSI1 (BioGRID) [PMID 28431233]; MSI2 (BioGRID) [PMID 28431233]; NOL6 (BioGRID) [PMID 28431233]; NONO (BioGRID) [PMID 28431233]; NUDT16L1 (BioGRID) [PMID 28431233]; NUFIP2 (BioGRID) [PMID 28431233].
MIR98 interacts with PDCD11 (BioGRID) [PMID 28431233]; PLOD1 (BioGRID) [PMID 28431233]; PTBP1 (BioGRID) [PMID 28431233]; PTBP3 (BioGRID) [PMID 28431233]; PUM1 (BioGRID) [PMID 28431233]; QARS1 (BioGRID) [PMID 28431233]; RARS1 (BioGRID) [PMID 28431233]; RBM12B (BioGRID) [PMID 28431233]; RBM14 (BioGRID) [PMID 28431233]; RBM14-RBM4 (BioGRID) [PMID 28431233]; RTCB (BioGRID) [PMID 28431233]; SAFB (BioGRID) [PMID 28431233]; SF3B1 (BioGRID) [PMID 28431233]; SF3B2 (BioGRID) [PMID 28431233]; SF3B3 (BioGRID) [PMID 28431233]; SFPQ (BioGRID) [PMID 28431233]; STRBP (BioGRID) [PMID 28431233]; SYNCRIP (BioGRID) [PMID 28431233]; TAF15 (BioGRID) [PMID 28431233]; TRA2A (BioGRID) [PMID 28431233]; TRA2B (BioGRID) [PMID 28431233]; TRIM25 (BioGRID) [PMID 28431233]; TUT4 (BioGRID) [PMID 28431233]; U2SURP (BioGRID) [PMID 28431233]; UPF1 (BioGRID) [PMID 28431233].
MIR98 interacts with YBX1 (BioGRID) [PMID 28431233]; YBX3 (BioGRID) [PMID 28431233]; ZFR (BioGRID) [PMID 28431233]; ZNF346 (BioGRID) [PMID 28431233].